Organism: Homo sapiens
Source: Enrichr library DisGeNET
Set type: genes associated with a disease
Resource: https://www.disgenet.org

Genes (37):
ABL1, BCR, CASP3, CCDC88C, CCL25, CDK5RAP2, CEL, CX3CR1, EBI3, ETV6, FGFR1, FIP1L1, GPR151, GPR160, IFNG, IL13, IL18R1, IL5, JAK2, KIT, NELL2, NOS2, NRP2, OSM, P2RY12,
PCM1, PDGFRA, PDGFRB, PTEN, RRAGA, RRBP1, SELP, SIGLEC8, STAT3, STAT5A, STAT5B, VN1R17P

Gene set: Chronic eosinophilic leukemia
